Disease: blood platelet disease
Species: Xenopus laevis
Database: Alliance of Genome Resources disease annotations
Description: A blood coagulation disease that is characterized by an abnormal increase or decrease in platelets or platelet dysfunction.
Identifier: DOID:2218
Synonyms: blood platelet disorder; blood platelet disorders; platelet disorder; platelet-type bleeding disorder; thrombocytopathy
Parent terms: is a hemorrhagic disease
Child terms with annotated genes: Stormorken syndrome (2); MYH-9 related disease (2); platelet-type bleeding disorder 16 (3); platelet-type bleeding disorder 8 (2); gray platelet syndrome (3); platelet-type bleeding disorder 10 (4); platelet-type bleeding disorder 17 (1); platelet-type bleeding disorder 18 (2); platelet-type bleeding disorder 15 (2); immunodeficiency 71 (2); X-linked dyserythropoietic anemia (2); von Willebrand's disease (7); thrombocytopenia (108); Bernard-Soulier syndrome (3); Glanzmann thrombasthenia 1 (4); platelet storage pool deficiency (18); thrombocytosis (19)
Evidence codes: IEA electronic annotation

Associated genes (9):
- itgb3.L (integrin subunit beta 3 L homeolog): implicated via orthology, IEA based on ITGB3 (Hsa)
- tbxa2r.L (thromboxane A2 receptor L homeolog): implicated via orthology, IEA based on TBXA2R (Hsa)
- fli1.L (Fli-1 proto-oncogene, ETS transcription factor L homeolog): implicated via orthology, IEA based on FLI1 (Hsa)
- cd36.L (CD36 molecule (CD36 blood group) L homeolog): implicated via orthology, IEA based on CD36 (Hsa)
- tbxa2r.S (thromboxane A2 receptor S homeolog): implicated via orthology, IEA based on TBXA2R (Hsa)
- cd36.S (CD36 molecule (CD36 blood group) S homeolog): implicated via orthology, IEA based on CD36 (Hsa)
- tpm4.S (tropomyosin 4 S homeolog): implicated via orthology, IEA based on TPM4 (Hsa)
- fli1.S (Fli-1 proto-oncogene, ETS transcription factor S homeolog): implicated via orthology, IEA based on FLI1 (Hsa)
- tpm4.L (tropomyosin 4 L homeolog): implicated via orthology, IEA based on TPM4 (Hsa)

Further genes annotated to more specific terms (143):
abcc2.L, actb.L, actb.S, actn1.L, actn1.S, adamts13.L, alb.L, alb.S, ap3b1.L, ap3d1.L, ap3d1.S, arpc1b.L, arpc1b.S, bloc1s3.L, bloc1s5.L, bloc1s6.L, bloc1s6.S, brip1.L, c1galt1c1.L, c1galt1c1.S, c3.L, c3.S, calr.L, calr.S, ccl5.L,
ccl5.S, cd40.L, cd40.S, cd40lg.L, cd40lg.S, cd86.L, cd86.S, cfb.L, cfb.S, cfh.L, cfh.S, cfi.L, cfi.S, cpb2.L, cpb2.S, cxcr4.L, cxcr4.S, cycs.L, cycs.S, dbr1.L, dbr1.S, dnmt3a.L, dnmt3a.S, dpyd.L, dtnbp1.L,
dtnbp1.S, etv6.L, etv6.S, f2.L, f2.S, f3.L, f3.S, f7.S, fas.S, fgg.L, fgg.S, fyb1.L, fyb1.S, gale.L, gale.S, gata1.L, gata1.S, gfi1b.L, gne.L, gne.S, gp1bb.L, gp1bb.S, gstm1.S, hps1.S, hps3.L,
hps4.L, hps5.L, hps6.L, ikzf5.L, ikzf5.S, il10.L, il10.S, il18.L, il18.S, il1b.L, il1b.S, il6.L, il6.S, itga2.L, itga2b.2.L, itga2b.S, itpa.L, itpa.S, jak2.L, jak2.S, mastl.L, mastl.S, mbl2.L, mthfr.L, mthfr.S,
myh9.L, myh9.S, nbeal2.L, nbeal2.S, p2ry12.L, p2ry12.S, pecam1.L, pecam1.S, pla2g7.L, plat.L, proc.L, proc.S, ptpn22.L, rap1b.L, rap1b.S, rasgrp2.L, rasgrp2.S, sall4.L, sall4.S, serpine1.L, serpine1.S, sh2b3.L, sh2b3.S, src.L, src.S,
stim1.L, stim1.S, stt3b.L, stt3b.S, tgfb1.L, tgfb1.S, thpo.L, thpo.S, tnf.L, tnf.S, tuba8.L, tuba8.S, vcam1.L, vcam1.S, vwf.L, was.L, was.S, zrsr2.L
